Phenotype: abnormal susceptibility to induced colitis
Species: Mus musculus
Database: Mouse Genome Informatics, Mammalian Phenotype annotations of single-gene genotypes
Description: difference in the severity or induction threshold of colitis upon treatment of an organism with intestinal inflammation agents such as dextran sodium sulfate (DSS)
Identifier: MP:0013296
Parent terms: is a abnormal inflammatory response; is a abnormal intestine physiology
Child terms with annotated genes: increased susceptibility to induced colitis (130); decreased susceptibility to induced colitis (42); abnormal susceptibility to colitis induced morbidity/mortality (24)

Genes whose perturbation gives this phenotype (1):
- Bcl2l14 (BCL2 like 14): Bcl2l14<tm1.1Boui>/Bcl2l14<tm1.1Boui> PMID:31296963

Further genes annotated to more specific terms (166):
Abcc4, Ace2, Adam17, Adamdec1, Adamts18, Agr2, Akr1b8, Anxa1, Apoa4, Aqp3, Arhgap17, Atg16l1, Atp5if1, AW112010, B3gnt6, Bpi, Btbd8, Btk, Camk2g, Ccl2, Ccl28, Ccr2, Ccr5, Cd209b, Cdh17,
Clcnka, Col3a1, Ct55, Cuedc2, Cyld, Dmbt1, Dnajc3, Dsg2, Ebi3, Entpd8, Ereg, Ern2, F2r, Fam3d, Fem1a, Ffar2, Fhip2b, Fndc4, Gatm, Gcnt3, Gm16685, Gpa33, Gpr15, Gpr35, Hoxa11os,
Icam1, Ier3, Ighg2c, Il10, Il10ra, Il17a, Il17b, Il17f, Il17rb, Il17re, Il18, Il19, Il1rl2, Il22, Il23a, Il23r, Il25, Il33, Il36g, Il6, Il6st, Inava, Insr, Klf5, Lncucc1,
Lrba, Lypd8, Mbtps1, Mep1a, Mir139, Mir497, Mir511, Mirc32, Misp, Mmp7, Mmp9, Mst1, Muc13, Muc2, Muc4, Myd88, Myo1d, Naipc, Ncapd2, Nek8, Nfe2l2, Nfil3, Nfkb1, Nfkbid, Nlrp12,
Nlrp3, Nlrp6, Nod2, Nos2, Nos3, Nr5a2, Oca2, Pglyrp1, Pglyrp2, Pglyrp3, Pglyrp4, Pls1, Prkcd, Ptgs1, Ptgs2, Pycard, Rag1, Rasa1, Rasgrp4, Retnla, Retnlb, Rigi, Rnase4, Rnf186, Rnf20,
Scgn, Sigirr, Slc15a4, Slc24a3, Slc26a4, Slc44a4, Slc5a2, Slc9a8, Smcr8, Spink7, St6galnac1, Stx2, Tbx21, Tcf7l2, Tff3, Tg, Ticam1, Tigar, Tktl1, Tlr2, Tlr5, Tlr9, Tmem258, Tnfaip3, Tnfaip8,
Tnfaip8l1, Tnfrsf14, Tnip1, Tpsg1, Trim31, Trim58, Trp53inp1, Trpv5, Tvp23b, Vdr, Vsig4, Wdr41, Yap1, Yipf6, Zfp148, Zranb1
